SNU-626
Homo sapiens, Enrichr library DepMap CRISPR GeneDependency CellLines 2023

Set type: genes whose CRISPR knockout reduces the fitness of a cancer cell line
Resource: https://depmap.org/

Genes (256):
TBX15 COG7 ARHGAP27 ZFP69 TCERG1 MIX23 TSC22D2 GFM1 XRCC1 CDC42EP2 UBA6 MRPL17 UQCR11 ANKRD11 COX5B ZC3H13 GATAD2A TM2D2 DEFB129 GALE ARHGAP9 SFTA2 KRAS TNS3 TNFRSF8
TLCD1 ELL3 USE1 FAM50A GOLGA8N OTUB1 PIK3CA PAQR8 TUFM CFAP276 CHCHD5 SEC23IP E2F3 TEKT2 PIMREG MYBPHL GATC MT1X SCG5 EFNA3 EIF3K POGZ COQ5 USP34 CS
BRPF1 ECHDC2 TCEAL4 SPATS1 RAB10 ZBTB18 RPL41 METTL15 COIL VPS29 GPI NISCH SLC25A38 SLC44A3 SUZ12 BIRC6 OR7G2 POLQ MED10 PPIH ICE2 ZNF143 EPOP DUXA MT1G
TUBE1 LARP6 UBE2Q1 CTXN1 TAF1D KIFBP CTAGE9 CFAP221 OVGP1 MT1HL1 SIGLEC11 SLC25A5 SCNM1 FASTKD5 TWF1 RALBP1 PEX1 RELA TOX4 RRP36 COG6 PDCL3 CHTF8 RSPH9 SSBP3
TMEM242 NAMPT RGP1 HENMT1 CIAO2A TTC22 RPP25L RARS2 LIN9 CACNB3 MTMR4 NRBF2 DNAJA1 REXO2 GLRX3 ENSA LAGE3 THAP12 KMT5B PYURF ALG10B ITGAV LGALS9B ZBED11 CEND1
H3C4 TECR ITGB5 POLR1D ATP5MC1 BOLA3 RBM34 ADNP FAM229A USP44 CHCHD3 RSAD1 ATP5IF1 NDUFAF4 STRIP2 NGB KIFC1 KCNK4 CCDC43 ZNF217 STAMBP CLK2 PCDHB2 SHLD2 SPIC
DIP2B POT1 APC UNC50 ZNF468 SORT1 ANKRD39 SERF2 RHBDF1 CLCC1 COX18 MAST1 THRAP3 FOXK1 ZNF513 ARHGEF5 CD79B OR4C46 AK3 DCST2 SRSF9 ZNF469 NFYA SGPP1 FOXO3
MRPS18B UBE2Z ARHGEF38 HOXC10 ZRANB2 HIGD2A FERMT2 UQCRQ IDH3A HAP1 CKS2 TPRKB XAGE3 RHOA RFK GGN PHGR1 ABRAXAS1 TADA2A CENPF SYNCRIP WNT5B CFDP1 BARD1 NDUFB5
SOX9 RAB3A TSGA10 ZFC3H1 TMEM167A SLIRP H4C3 OR4B1 ZNF658 TSEN34 COP1 S100A14 GNAO1 PRPF40B H4C1 SLC16A5 PTTG1 KLF16 FZR1 PKIG LCMT2 ZBTB39 ISYNA1 LST1 COCH
SLC4A7 H3-4 KRTAP4-3 INPP5B LRRC71 PPCS PPA2 MRPS28 EHMT2 PC SOWAHC H2AC25 OR4K1 METTL17 ZNRD2 NDUFV1 OR6C6 P2RY6 IRF2BP1 AP5B1 CDK5RAP3 COA7 SOCS4 RITA1 HNRNPR
ADRM1 KRTAP17-1 PRDM10 CRAT RNF40 MRPL40
